RILPIVIRINE
Homo sapiens, Probes & Drugs

Targets (11):
- NR1I2 (nuclear receptor subfamily 1 group I member 2): agonist
- CYP2D6 (cytochrome P450 family 2 subfamily D member 6 (gene/pseudogene)): biochemical pActivity 5.47
- KCNH2 (potassium voltage-gated channel subfamily H member 2): biochemical pActivity 6.3; cellular pActivity 6.3
- CYP1A2 (cytochrome P450 family 1 subfamily A member 2): biochemical pActivity 5.04
- CYP3A4 (cytochrome P450 family 3 subfamily A member 4): biochemical pActivity 5.66
- CYP2C9 (cytochrome P450 family 2 subfamily C member 9): biochemical pActivity 6.46
- ABCG2 (ATP binding cassette subfamily G member 2 (JR blood group)): cellular pActivity 5.82
- SCN10A (sodium voltage-gated channel alpha subunit 10): inhibitor
- GAG-POL: biochemical pActivity 7.17
- CYP2C19 (cytochrome P450 family 2 subfamily C member 19): biochemical pActivity 6.47
- ERVW-4 (endogenous retrovirus group W member 4): inhibitor; biochemical pActivity 7.66; cellular pActivity 9.1; drug target
